# Decreased Arden ratio of electrooculogram

Organism: Homo sapiens
Source: Human Phenotype Ontology gene annotations

An abnormal reduction in the Arden ratio, which is the ratio between the light peak and the dark trough of the smoothed (physiologic) EOG record.

Genes with this phenotype in their diseases (1):
- IMPG1 (interphotoreceptor matrix proteoglycan 1): vitelliform macular dystrophy 4 (OMIM:616151, 7/8)

Identifier: HP:0008179
Synonyms: Decreased Arden ratio of EOG
Parent terms: is a Abnormal electrooculogram
